Phenotype: abnormally localised melanophore in dorsal fin
Species: Xenopus laevis
Database: Xenbase phenotype annotations
Description: Abnormal location of the melanophore in the dorsal fin.
Identifier: XPO:0141427
Synonyms: abnormal position of melanophore in dorsal fin

Genes whose perturbation gives this phenotype (2):
- bmpr1b.L (bone morphogenetic protein receptor type 1B L homeolog): morpholino injection PMID:26780949
- bmpr1b.S (bone morphogenetic protein receptor type 1B S homeolog): morpholino injection PMID:26780949
